# positive regulation of neuron differentiation

Organism: Canis lupus familiaris
Source: Gene Ontology annotations
Aspect: biological process
Evidence codes: IBA biological aspect of ancestor; IEA electronic annotation; ISS sequence or structural similarity

Any process that activates or increases the frequency, rate or extent of neuron differentiation.

Genes annotated directly (4):
- ARHGEF2 (Rho/Rac guanine nucleotide exchange factor 2): involved in, IEA; ISS
- ZC4H2 (zinc finger C4H2-type containing): involved in, IBA; IEA
- KCTD11 (potassium channel tetramerization domain containing 11): involved in, IBA; IEA
- TCF4 (transcription factor 4): involved in, IEA; ISS

Genes annotated directly: involved in, IEA (18):
ADRA2B, ATOH1, BEND6, BRINP1, BRINP2, BRINP3, ECT2, GDPD5, HEYL, MMD, NCOA1, NEUROD2, NEUROG1, SIN3A, SOX11, TRIM32, VWC2, ZEB1

Further genes annotated to more specific terms (2):
PROX1, DLX1

Identifier: GO:0045666
Synonyms: up regulation of neuron differentiation; up-regulation of neuron differentiation; upregulation of neuron differentiation
Parent terms: is a positive regulation of cell differentiation; is a regulation of neuron differentiation
Regulates: positively regulates neuron differentiation
Child terms with annotated genes: positive regulation of mechanoreceptor differentiation (1); positive regulation of amacrine cell differentiation (1); positive regulation of forebrain neuron differentiation (1)
